Organism: Homo sapiens
Source: miEAA, NPInter mature

microRNAs (4):
- hsa-miR-532-3p
- hsa-miR-363-5p
- hsa-miR-138-2-3p
- hsa-miR-335-3p

microRNA set: NONHSAG052186
